Organism: Caenorhabditis elegans
Source: WormEnrichr library GO Biological Process 2018
Set type: genes annotated to a Gene Ontology biological process

Genes (14):
- tbg-1 (Tubulin gamma chain)
- spd-5 (Spindle-defective protein 5)
- npp-13 (Nuclear pore protein)
- npp-1 (Nucleoporin Nup54 alpha-helical domain-containing protein)
- zyg-1 (putative serine/threonine-protein kinase zyg-1)
- npp-3 (Nuclear Pore complex Protein)
- pab-1 (Polyadenylate-binding protein)
- cks-1 (Cyclin-dependent kinases regulatory subunit)
- szy-20 (SUZ domain-containing protein;Suppressor of zyg-1 protein 20)
- taf-10 (Transcription initiation factor TFIID subunit 10)
- taf-4 (Transcription initiation factor TFIID subunit 4)
- atx-2 (Ataxin-2 homolog;Sm domain-containing protein)
- klp-7 (Kinesin-like protein)
- taf-9 (Transcription initiation factor TFIID subunit 9)

Set: regulation of mitotic cell cycle, embryonic (GO:0009794)
